GO term: locomotory behavior
Species: Xenopus laevis
Database: Gene Ontology annotations
Description: The specific movement from place to place of an organism in response to external or internal stimuli. Locomotion of a whole organism in a manner dependent upon some combination of that organism's internal state and external conditions.
Identifier: GO:0007626
Synonyms: behavior via locomotion; locomotion in response to stimulus; locomotory behavioral response to stimulus; locomotory behaviour; locomotory behavioural response to stimulus
Parent terms: is a behavior
Child terms with annotated genes: adult locomotory behavior (6); locomotion involved in locomotory behavior (1); swimming behavior (1)
Aspect: biological process
Evidence codes: ISS sequence or structural similarity

Genes annotated directly (1):
- app.L (amyloid beta precursor protein L homeolog): acts upstream of or within, ISS

Further genes annotated to more specific terms (7):
- fzd4.S (frizzled class receptor 4 S homeolog)
- sez6l.S (seizure related 6 homolog-like S homeolog)
- btbd9.S (BTB (POZ) domain containing 9 S homeolog)
- btbd9.L (BTB (POZ) domain containing 9 L homeolog)
- cav1.L (caveolin 1 L homeolog)
- sez6l2.S (seizure related 6 homolog like 2 S homeolog)
- sez6l2.L (seizure related 6 homolog like 2 L homeolog)
